condensed nuclear chromosome
Drosophila melanogaster, FlyBase phenotype annotations (phenotypic class, or the anatomical structure affected)

Genes whose perturbation gives this phenotype (12):
- baf (barrier to autointegration factor): baf<1> PMID:12902403
- cmet (CENP-meta): cmet<Δ> PMID:12686595
- gammaTub37C (gamma-Tubulin at 37C): γTub37C<P162L> PMID:21852952
- Invadolysin (invadolysin): Invadolysin<1> PMID:15557119; Invadolysin<4Y7> PMID:15557119
- larp (La related protein): larp<1>
- Mcm10 (Minichromosome maintenance 10): Mcm10<Scim19>
- Myb (Myb oncogene-like): Myb<MH107> PMID:17450131
- pita (pita): pita<02121> PMID:16369566; pita<08859> PMID:16369566; pita<k14408> PMID:16369566
- Rpn10 (Regulatory particle non-ATPase 10): Rpn10<Pw+> (larval stage) PMID:12584246
- thoc5 (thoc5): thoc5<1> PMID:21828100
- thr (three rows): thr<1> (embryonic cycle 15) PMID:15268859
- Wee1 (Wee1 kinase): Wee1<ES1> (embryonic cycle 13, maternal effect) PMID:15589158
